# PMC9528977-supp Gr.276665.122 Supplemental Table S3.xls-T Polar Vs C Polar Down-Down-regulated DEG Between Control And Glucocorticoid Treated Embryos In Polar

Organism: Homo sapiens
Source: Enrichr library Rummagene signatures
Set type: gene sets mined from supplementary tables of open-access papers
Resource: https://rummagene.com/

Labelled down (57):
- ETNK1 (ethanolamine kinase 1)
- SERINC5 (serine incorporator 5)
- SQSTM1 (sequestosome 1)
- SULF2 (sulfatase 2)
- MME (membrane metalloendopeptidase)
- OAZ1 (ornithine decarboxylase antizyme 1)
- MGAT4A (alpha-1,3-mannosyl-glycoprotein 4-beta-N-acetylglucosaminyltransferase A)
- PDIA6 (protein disulfide isomerase family A member 6)
- HSPA8 (heat shock protein family A (Hsp70) member 8)
- IFITM2 (interferon induced transmembrane protein 2)
- ATP6V1E1 (ATPase H+ transporting V1 subunit E1)
- EXOC7 (exocyst complex component 7)
- CTSV (cathepsin V)
- PWP2 (PWP2 small subunit processome component)
- FBLN1 (fibulin 1)
- IFNGR1 (interferon gamma receptor 1)
- DOCK8 (dedicator of cytokinesis 8)
- CDS1 (CDP-diacylglycerol synthase 1)
- HDHD3 (haloacid dehalogenase like hydrolase domain containing 3)
- LIPG (lipase G, endothelial type)
- TMEM243 (transmembrane protein 243)
- EIF3G (eukaryotic translation initiation factor 3 subunit G)
- WLS (Wnt ligand secretion mediator)
- DAG1 (dystroglycan 1)
- TSPAN9 (tetraspanin 9)
- GJA5 (gap junction protein alpha 5)
- ZBTB10 (zinc finger and BTB domain containing 10)
- LAP3 (leucine aminopeptidase 3)
- SELENOM (selenoprotein M)
- VPS37B (VPS37B subunit of ESCRT-I)
- FOSL1 (FOS like 1, AP-1 transcription factor subunit)
- TMSB10 (thymosin beta 10)
- ACKR2 (atypical chemokine receptor 2)
- TMBIM6 (transmembrane BAX inhibitor motif containing 6)
- EPPK1 (epiplakin 1)
- KCNQ4 (potassium voltage-gated channel subfamily Q member 4)
- RNF103-CHMP3 (RNF103-CHMP3 readthrough)
- SLC7A2 (solute carrier family 7 member 2)
- MVK (mevalonate kinase)
- IFITM3 (interferon induced transmembrane protein 3)
- JOSD1 (Josephin domain containing 1)
- CTSL (cathepsin L)
- CELF2 (CUGBP Elav-like family member 2)
- IRS1 (insulin receptor substrate 1)
- CHMP3 (charged multivesicular body protein 3)
- TENM3 (teneurin transmembrane protein 3)
- RXRA (retinoid X receptor alpha)
- SLC20A2 (solute carrier family 20 member 2)
- TMEM41A (transmembrane protein 41A)
- LMAN2 (lectin, mannose binding 2)
- ADGRL3 (adhesion G protein-coupled receptor L3)
- SSR2 (signal sequence receptor subunit 2)
- ISYNA1 (inositol-3-phosphate synthase 1)
- GATD3 (glutamine amidotransferase class 1 domain containing 3)
- TMEM43 (transmembrane protein 43)
- CAV1 (caveolin 1)
- NCLN (nicalin)

Study: PMC9528977
